Disease: molybdenum cofactor deficiency type C
Species: Caenorhabditis elegans
Database: Alliance of Genome Resources disease annotations
Description: A molybdenum cofactor deficiency that has material basis in homozygous mutation in the GPHN gene on chromosome 14q23.
Identifier: DOID:0111166
Synonyms: combined deficiency of sulfite oxidase, xanthine dehydrogenase and aldehyde oxidase type C; MOCODC; MOCOD type C; molybdenum cofactor deficiency complementation group C; sulfite oxidase deficiency due to molybdenum cofactor deficiency type C
Parent terms: is a molybdenum cofactor deficiency
Evidence codes: IEA electronic annotation

Associated genes (3):
- moc-1 (MoaB/Mog domain-containing protein): implicated via orthology, IEA based on GPHN (Hsa)
- lin-46 (MoeA N-terminal and linker domain-containing protein): implicated via orthology, IEA based on GPHN (Hsa)
- moc-2 (molybdopterin molybdotransferase): implicated via orthology, IEA based on GPHN (Hsa)
